gill
Danio rerio, ZFIN single-gene phenotypes, by affected structure or process

Compound organ that consists of gill filaments, gill lamellae, gill rakers and pharyngeal arches 3-7. The gills are responsible for primary gas exchange between the blood and the surrounding water.

Identifier: ZFA:0000354
Synonyms: gills
Parent terms: is a anatomical entity; is a compound organ; part of respiratory system
Child terms with annotated genes: efferent branchial artery (1); gill lamella (2); gill filament (8); afferent branchial artery (1); pharyngeal arch 3-7 (455)
Aspect: zebrafish anatomy
Further genes annotated only to more specific terms: 449

Genes whose perturbation gives this phenotype (28):
- trpv6 (transient receptor potential cation channel, subfamily V, member 6): (integument physical object quality) trpv6<t25927/t25927> ZDB-PUB-110628-15
- pou3f3b (POU class 3 homeobox 3b): (exposed) pou3f3b<el502/el502> ZDB-PUB-201002-113
- otx2b (orthodenticle homeobox 2b): (decreased concentration gill sodium(1+)) otx2b<hu3625/hu3625> (AB) ZDB-PUB-200422-89; (sodium ion transport decreased process quality) otx2b<hu3625/hu3625> (AB) ZDB-PUB-200422-89
- nfe2 (nuclear factor, erythroid 2): (morphology) WT + MO1-nfe2 ZDB-PUB-131216-1; (morphology) WT + MO2-nfe2 ZDB-PUB-131216-1
- bmp10 (bone morphogenetic protein 10): (blood vessel hemorrhagic) bmp10<pt527/pt527> ZDB-PUB-191213-6
- pmm2 (phosphomannomutase 2): (increased amount) pmm2<it768/it768> ZDB-PUB-180224-2; (increased amount) WT + MO3-pmm2 ZDB-PUB-180224-2
- pold1 (polymerase (DNA directed), delta 1, catalytic subunit): (decreased size) pold1<tf21c/tf21c> ZDB-PUB-970210-29
- il4 (interleukin 4): (increased amount) il4<umc18/umc18> ZDB-PUB-200710-18
- lit: (decreased size) lit<m433/m433> (AB) ZDB-PUB-970210-31
- slc71a1-1 (solute carrier family 71 member 1-1): (ammonium excretion decreased process quality) WT + MO1-mfsd14a1 ZDB-PUB-220921-22
- fgfr3 (fibroblast growth factor receptor 3): (exposed) fgfr3<zf3388/zf3388> (AB) ZDB-PUB-200710-20
- ahr2 (aryl hydrocarbon receptor 2): (malformed) ahr2<hu3335/hu3335> ZDB-PUB-120117-13
- tp53 (tumor protein p53): (neoplastic) tp53<zy7/+> (AB) ZDB-PUB-100119-13; (neoplastic) tp53<zy7/zy7> (AB) ZDB-PUB-100119-13
- otg: (neoplastic) otg<z103/z103>; cz2Tg/cz2Tg (WIK) ZDB-PUB-090616-53
- tfap2a (transcription factor AP-2 alpha): (decreased size) tfap2a<ts213/ts213> ZDB-PUB-970210-29
- dhx58 (DExH-box helicase 58): (decreased amount) dhx58<ihbybz001/+> (AB) ZDB-PUB-220820-6; (decreased amount) dhx58<ihbybz001/ihbybz001> (AB) ZDB-PUB-220820-6
- grik2 (glutamate ionotropic receptor kainate type subunit 2): (absent) grik2<sou9/sou9> (AB) ZDB-PUB-220827-16
- kl (klotho): (increased amount) kl<zf3212/zf3212> (TU) ZDB-PUB-190912-13
- il13 (interleukin 13): (increased amount) il13<umc17/umc17> ZDB-PUB-200710-18; (decreased amount) il13<umc17/umc17> ZDB-PUB-200710-18
- prl (prolactin): (sodium(1+) decreased amount) prl<ihb183/ihb183> ZDB-PUB-160105-3; (increased amount) prl<ihb182/ihb182> ZDB-PUB-160105-3; (sodium(1+) decreased amount) prl<ihb182/ihb182> ZDB-PUB-160105-3; 5 more
- dul: (decreased size) dul<tu45/tu45> ZDB-PUB-970210-29
- il10 (interleukin 10): (increased amount) il10<e46/e46> ZDB-PUB-200710-18
- extl3 (exostosin like glycosyltransferase 3): (decreased size) extl3<tm70g/tm70g> ZDB-PUB-970210-29
- foxp3a (forkhead box P3a): (inflamed) foxp3a<vcc6/vcc6> ZDB-PUB-170404-18; (has extra parts of type T cell) foxp3a<vcc6/vcc6>; vcc4Tg/+ ZDB-PUB-170404-18
- ptpn6 (protein tyrosine phosphatase non-receptor type 6): (accumulation neutrophil) ptpn6<hu12408/+>; i114Tg (TL) ZDB-PUB-230117-7; (accumulation neutrophil) ptpn6<hu12408/hu12408> (TL) ZDB-PUB-230117-7; (neutrophil increased distribution) ptpn6<hu12408/hu12408>; i114Tg (TL) ZDB-PUB-230117-7
- rerea (arginine-glutamic acid dipeptide (RE) repeats a): (absent) rerea<tb210/tb210> ZDB-PUB-970210-29
- aqp1a.1 (aquaporin 1 (Colton blood group) a, tandem duplicate 1): (decreased amount) WT + MO1-aqp1a.1 ZDB-PUB-151218-1
- ser: (decreased size) ser<tk18/tk18> ZDB-PUB-970210-29
